# inner mucus layer

Organism: Mus musculus
Source: Gene Ontology annotations
Aspect: cellular component
Evidence codes: IDA direct assay

The inner of two mucus layers secreted by epithelial cells in the colon; the inner mucus layer is firmly attached to the epithelium, is densely packed with a compact stratified appearance and is devoid of bacteria.

Genes annotated directly (1):
- Muc2 (mucin 2): located in, IDA PMID:18806221; IDA PMID:19432394

Identifier: GO:0070702
Parent terms: is a mucus layer
